Organism: Homo sapiens
Source: Harmonizome dataset COSMIC Cell Line Gene Mutation Profiles (part 1 of 2)
Set type: cell line
Association: gene-cell line associations by mutation of gene in cell line
Measurement: gene mutation by data aggregation

Genes (3439):
FCN3, C1S, SLC35F5, IDE, P2RX7, IGSF21, LRRC14, EFNB3, TAS2R4, TEX14, INTS8, SEPHS2, CPNE5, NCF4, ADAMTS12, INSRR, ADAMTSL1, RASGRP3, NOX5, PDHA2, PML, VEGFB, COA7, ABCC12, FGD6,
TPMT, BARX1, DNM1, DMP1, LYST, MRPL51, ADGRG4, SLC7A11, OR52K1, PGA4, PEX11G, DNAH10, ZNF8, GLUD1, MYH14, FAM120B, SAMD9L, MPRIP, ZIM2, DNAAF4, MEFV, ATRIP, PARP8, DDX60, TRIM42,
POGLUT2, NTNG1, CMKLR2, C4BPB, TYK2, C2CD2, TPR, KLHL22, FBH1, ADAMTS5, ZNF687, NPR2, TCF20, PYGO2, PROCA1, GABRG2, GCH1, CNTRL, TEKT1, STAT6, SGCE, RFX7, SCN9A, DIS3L2, BOLA1,
OR51A7, SLC15A3, NID2, MYRIP, SLC39A4, CENPE, DBF4, ARF1, TMED3, FBXL3, FAT1, PTPRO, CLASP1, LRRC66, SNX14, DDX4, BLTP3A, OR2AE1, ULK4, DUSP10, CIDEB, USP34, BECN1, RUBCN, SPTBN2,
KDM2B, GPR139, LETM1, IREB2, TM9SF2, PRF1, FXR2, THSD7A, TDO2, CEP112, SYNE1, KAT14, VAV3, NPVF, SLC25A30, CDC7, FHIP2B, DDOST, USP19, POLR2A, ZSCAN4, RAC3, LRBA, CCDC91, KBTBD4,
MB21D2, HDAC5, MON2, PDE3B, OR10A6, TECTA, PCDH17, DENND5B, PODNL1, TUBB2A, STAG3, PCSK5, OR2C1, COL5A2, COL9A2, TUBB8, FAM178B, MYO18B, WDR25, RTL4, CDKAL1, BAHCC1, PCDHG@, HSPG2, ARHGAP25,
NLRP9, CD244, PCF11, FBXO10, COQ3, CEPT1, RBM15B, ANGPT1, TRAK1, SLC25A47, TIPARP, NPR1, BEND3, ERC2, POP1, MLYCD, MDFIC, LRRCC1, POTED, CUL3, ADAMDEC1, WSB1, ITGBL1, CTSE, TMEM201,
SLC2A4, PLEC, CATSPER2, CABIN1, ATG16L2, SIK2, TAF4, KITLG, HAUS3, LIN54, PGAP1, ZNF594, TNPO3, CTSW, PUM1, TAF1L, DOK4, BAX, MTCH2, ANKRD1, VCAN, OR2T1, PKD1L1, MAN2A1, URB1,
XPC, SLC35F3, LPAR2, MYLK3, PRAMEF11, MMP9, ZNF862, IL20, SMYD2, ACTL6B, ZNF221, FBXO34, ABLIM2, NPAS3, COL27A1, IMPG2, MAP1S, RBSN, TPCN1, YTHDC1, CLIC5, KRT25, RTL6, IL10RA, SPTY2D1,
PTCD2, DENND6A, GINS2, SGMS2, RPL3, MAST3, RELCH, CCDC8, PLXDC2, CACNA1B, HS3ST3B1, NUP205, DAGLB, KCNMB1, RAD51D, EI24, GBA2, FLG2, CASP5, ABCA10, SPATS1, GPR101, PPP1R8, KRT23, GLB1L,
SLC35D4, ZFP90, ZNF71, PELO, PPT2, TECPR2, PPP1R7, CCDC40, RASGRF1, OR52M1, MROH1, HCFC1R1, MUC2, GPR149, KCTD9, AMPD1, DDX25, ELMO3, PLEKHA7, VPS13D, RTEL1, ABTB1, ZNF148, PTK7, AXIN1,
EDEM2, BLTP2, CPS1, RAD51AP1, DDHD1, NDUFAF4, SPNS2, CADM4, AGFG2, DYSF, KRT18, SLC35B2, TIMP4, CATSPERT, GMPPB, PDS5B, ZNF841, WDR90, HSPA2, MFSD6L, CD9, JAKMIP1, SORT1, TPCN2, SCNN1G,
MID2, NCOR2, GAS7, NOXA1, CIAO2B, RSPH6A, OR10R2, SASS6, MALT1, PRKCSH, CPNE2, FANCI, ZKSCAN4, NRXN1, NR1H3, CEMIP2, CA12, EP300, ABCD3, ABCB7, GABRR2, ASXL3, TTC7B, USP7, FARP1,
ZBED4, PRKDC, HDAC4, ANKRD50, TMEM156, RAD51AP2, ZNF318, G3BP2, ZNF609, WDR76, IARS1, MARK4, OSGEP, ARFGAP1, PRICKLE2, GMCL1, HOXD10, OR10G3, LAMB4, STK40, DISP1, PROP1, TUBGCP5, ZNF787, ADORA1,
RIC3, METTL17, DHX15, DIRAS1, GDPD4, OVOL2, CEP126, ZNF780B, ALS2, ZNF34, OR1S2, SLC24A1, POFUT1, ARHGEF26, COQ4, SPHKAP, TOP3A, PCDHGC3, RAPH1, NEIL3, SEC16A, PTPRZ1, MYBL2, GPRIN1, UST,
TTLL5, CFAP44, FAM13B, FADS6, RALGAPA1, FHOD3, KDM5B, SP100, ZNF652, ACIN1, CDRT15L2, PSME2, TUBGCP6, SLC28A3, PDE2A, PLXNC1, HAUS5, DCST2, SLC22A4, SZT2, POLH, PAOX, LAYN, PALMD, UBR5,
ZNF600, PCDH18, RAB6B, SFMBT1, EIF5A2, GALR2, APEH, BCKDK, OPRL1, HJURP, CPSF1, TRIP6, XCR1, SCNM1, SUSD6, UNC79, NPHP3, TATDN1, FCGRT, RPRD2, INF2, PARD3, KCTD10, VPS13B, HDAC2,
NCLN, PCNX1, IQSEC1, TCEAL8, NAP1L1, ERCC8, CRYBA2, FUT5, TRA2A, HDAC9, GPR61, PLCG1, ENG, SLC1A7, LRIT1, PHRF1, HEATR5A, MCAM, SSRP1, DNMT1, DVL3, OTUD4, SLC38A10, EPDR1, PDCD1LG2,
ZNF490, HUS1, ZFHX3, SLC45A4, PLCB3, ZMYM2, ZIC3, NLRP14, CNOT2, SLC25A33, GABRA3, EMILIN1, SMAP1, ZMYM1, ISLR2, FCGBP, ZNF852, QTRT2, USP30, NPBWR1, ARSI, ABLIM3, PGA5, SLC38A5, SYNDIG1L,
GON4L, HAP1, NRG1, FREM2, CLSTN2, AZU1, NFAT5, KATNIP, PRTG, CCDC73, GTF2H2C, CTSA, RAB4A, MCM9, USP36, ALDH2, RAD9A, OR1D2, UBAP2, XDH, MSH3, SUN2, USP6, FOXA1, TIE1,
TXK, GRIK2, MEOX1, AGRN, SRSF1, LACTB, CATSPER4, PNPLA7, FZR1, SLC18A2, ZNF101, TNN, MACF1, TES, FIS1, ZNF875, PCDHB5, CAMTA1, SLC68A1, PPOX, ICAM1, LRRC3B, FERMT1, DRC3, PCDHB1,
FOLH1, KLHL29, ADK, MVP, ADGRL3, MYH15, PDE12, FSD1, SPEN, AQR, POLL, MRPS31, DNAJC11, UGT1A6, PIP5K1C, ATIC, TUB, DEFB112, DHX32, CHRNA3, IFIT2, SKIC8, FES, ADAMTS18, SPP1,
THAP2, TMPO, CCDC51, PAX4, PSMD11, ANKRD42, IL18RAP, FOLR1, WDFY3, ESRP1, THOP1, GBE1, GGNBP2, CCL7, CLINT1, TENT2, VCAM1, TPP2, KIF27, ASPG, PHACTR1, CRLS1, SFI1, GBGT1, SYNC,
VAMP8, FNDC3A, CNNM1, PKD1, RPL23A, PAQR7, AOC3, ROBO1, SPECC1, SKIL, NXPE4, POLD1, CYP4F12, METAP2, PCDHB14, PPP4R1, NOD2, SLC37A1, MYO1F, RBM5, PKLR, TBC1D8B, BMPR1A, SLC1A4, GAN,
DAPK1, TASOR, C5, ENTREP2, ZNF180, PLEKHH1, APBB1, TSPOAP1, GPR119, RFXANK, ATF6, TOGARAM1, GRM3, RPS6KA6, TRIM64B, MON1A, ODF2, BLNK, SLC37A2, MATR3, KRT17, TRPC3, BOC, HPN, MED14,
ASB4, ZNF451, IFT81, DYNC2I2, PHYKPL, SHMT2, SUPT5H, GZMM, ECM1, STMN4, ADCY8, NELFB, ANKZF1, OAS3, OPRD1, AQP5, ATOSA, GRIK3, KERA, PAXIP1, TBC1D1, FRMD4A, F8, RGPD4, SLC5A3,
ABCA8, ITPKB, NEK8, RAD21, NUP214, CNTN5, KCNH5, UNC13D, PTPRU, WIPF1, MB, ZFP57, ATN1, ESYT1, FPR1, SLC45A1, ARRDC1, NOL3, COL20A1, EVX2, SH2D7, ZNF273, TFG, TRIM24, FGF8,
CPT2, SLC39A14, DNAH14, SLCO3A1, KMT2C, ZGPAT, NFATC4, TRPV3, CCDC89, RRM2, KATNAL1, UBA7, TCF7L2, H4C16, RRBP1, CSMD3, BACE1, GRM7, ARIH2, PCDHA12, CDHR3, PTCH2, BEND4, THADA, PKD2L2,
ERN1, ANO7, DOCK3, UBXN10, HAO1, DNPEP, EPS15L1, AXL, ADAMTS8, EPB41L5, COL25A1, TAF2, SLC35B4, TMUB2, CLCN2, KMT5B, ZFPM1, PIGO, KRT27, XRN1, SRSF12, SLC25A24, HSF1, PTK2B, COL17A1,
ANKRD18A, ZSWIM6, OTX1, PCGF6, F13A1, FER1L5, CEMIP, NPDC1, AKR1B10, FBXO38, OR52W1, MATN1, CEP250, OSBP, RNF217, SEZ6L, FAM20A, CYP27A1, LRRC15, RTL1, GLYCTK, PRKD2, CILP2, ARHGEF12, SAMD7,
DNAH5, SSBP4, RERG, LRPPRC, THBS4, HECW2, ARHGEF17, ZSWIM8, BAZ2B, HRNR, SLITRK5, TPSG1, OSGIN1, HELB, TRPM6, AKNA, IFT140, SLC8B1, HSPH1, OR6M1, ACO2, UEVLD, ABCD4, KIF5B, SDAD1,
ZBBX, CCN1, CPA2, LINC00544, RPN2, CSTL1, COLQ, INTS7, ZNF626, PRPF38B, CPPED1, PBX2, DCP1A, EVI5, SYNRG, UBC, CCL4, IFI44L, CYP2A7, IFNAR2, SEMA3D, CASR, LAMP3, PCED1A, MGAT5B,
CLDN6, ADAMTS3, SLC23A3, HSP90AB1, SPNS3, IL4, TP53BP2, FAT2, FSTL5, MAML2, AP2A1, ANKRD13D, MYO18A, ATG9A, FAM135B, PCDHA7, ZNF462, CRISPLD2, ACVRL1, RFC1, AMDHD2, IGSF8, OR13C8, CDK2, FRMPD2,
LRFN1, LRRC28, ZMIZ1, NKX2-8, MS4A2, CPA1, STAR, ZNF267, SAMD9, SFTPA2, NEK9, DENND3, SAMD12, FAT4, CPNE9, LYPD6B, ALOXE3, CIPC, BTBD9, GRIN2A, CIAO3, MUC5AC, DHX8, USO1, SPAG9,
SERINC2, PGBD5, SLC4A11, ZFYVE28, STRC, NLGN1, TBCC, ITGB2, RAB22A, HYAL4, CYP11B1, CASS4, PDK3, ARGFX, SPEG, MYH13, PSMB4, STAB1, PTPRE, ABCG5, AKAP3, ENPP1, EFEMP2, ZNF584, SLCO1B1,
CBLN3, CFHR2, SLC6A2, CATSPERD, CNTNAP1, SCN5A, ERCC5, SSX9P, LENG9, NLRP11, USP2, FITM2, AKAP8, PAPPA2, NAGK, WDR37, SGPL1, HMGCS2, ZNF446, GABRG1, TUBA1C, TWF2, ZNF239, CDKL3, SNAP47,
TMC2, CLRN2, TNRC6C, BCL9L, BRAF, CACNA1G, RP1L1, TOGARAM2, SNX18, LAMA1, DMRT3, COQ8B, MEF2C, SIL1, ZNF286A, PM20D1, SF3B3, SREK1IP1, PARP14, UGT2A3, LRPAP1, PAX6, SCN8A, UBR4, FLNA,
GFPT1, SLC12A8, CSDE1, LDLRAP1, ZFHX4, CCDC88C, SEPTIN8, TSPAN13, SIAH3, MDM4, ZBTB48, RNASE1, GTF2I, MEPCE, SCEL, GBA1, ATG16L1, CARMIL1, SF3B1, ABHD8, PCDHB13, PRRC2B, COL6A3, SCAF1, SP4,
DRG2, MAP4K1, TSHZ3, ARHGAP17, EXOC7, NUMA1, CDHR2, CTNNA3, MSR1, APC, FMN2, ORMDL3, AGL, SPOPL, FOXS1, HBD, SYCP1, VWDE, MGMT, F5, SURF6, PCBP4, OAT, FBXL16, MAP3K5,
MFHAS1, MYBPC2, FZD9, AKR1B15, STAT4, CLCN6, EZH1, ST6GALNAC3, EDEM3, MAFB, APOL3, BZW1, COLGALT2, CFAP92, IFFO1, ITPRIPL1, PLXNA4, MYCBP2, CASP8AP2, PHKB, PTGES3L-AARSD1, JCAD, TERF1, ESCO1, LNX1,
SGPP2, NACAD, PCDHA13, RIC1, SUGP1, CAPZA3, ADAP2, PRSS12, TPI1, SLC35F2, NF1, VIPR1, NCAM1, NAA35, OR2T6, ZNF264, SEMA3C, CCM2, ATP5F1A, SLC26A3, AUNIP, NOX4, ZNF416, IRAG2, PCDHGA2,
GPRC5C, ZFP64, CCDC160, FADS3, PEPD, BTNL8, RPL9, DIAPH3, TBX4, OR5D14, ARHGEF5, VSTM4, TERB1, PAXBP1, AASS, BACH2, OSBP2, NXPE2, VEGFA, POMGNT1, SOWAHB, WASHC4, AMTN, AHI1, CLCN1,
RIN2, PEAK1, TRPM1, IVNS1ABP, PCDHB18P, BAP1, SLC17A5, DYNC1H1, SMNDC1, SMAD9, RNASEH1, DYRK1B, BLMH, TMPRSS6, RASA2, ZDBF2, ARIH1, INSYN2A, GPRC6A, LAPTM4A, ATP6V1B1, TMCO6, CDK12, GLS2, CDH4,
FAT3, ABR, BRD4, AKAP13, CAPS2, NUB1, CLASP2, PLCG2, ZNF729, SHKBP1, TREX1, TBC1D4, ANKRD18B, MAP1A, RUVBL1, ZKSCAN5, TAGLN2, INSR, WASH3P, UBE2T, PRSS53, WRN, DMRTA1, ARPC3, SEMA4B,
GSK3B, TMEM145, ULK1, GFOD1, IFT27, IL12RB1, TGM1, TTC23, SETDB2, TFDP2, TELO2, FDPS, COL4A4, CANT1, RUSC2, PARP1, SLC23A1, CLK2, ZNF804B, MYH8, PLCB2, DOP1B, RYR3, TNS1, STK35,
SPATA2L, BICDL2, PHLDA2, GNB1L, NDOR1, HIVEP2, CABP2, FBXO8, MAGEB5, HNRNPAB, PTPN23, ASTN1, LPIN3, SLC9A1, TBXAS1, PHGDH, FMO6P, CFAP263, TRAF1, TSPAN10, SERPIND1, OGT, KCNA4, AKAP9, CKM,
ZNF569, RASGEF1B, KAT6B, TMEM38A, OS9, MESP2, LATS2, SMCR8, P2RX2, CHEK2, ZNF181, ACOT1, RALGAPA2, OR56A3, SVOP, POLB, NLRP7, MFSD2A, PIK3R4, RNF111, MTMR14, ZDHHC14, POLA2, RTCA, URGCP,
ZNFX1, CCDC180, PHACTR3, PAQR5, PYROXD1, HMMR, POU4F3, PARP10, QTRT1, MED12L, UMOD, TTLL12, PITX2, CSPG4, ETV1, ZNF132, SPAG11B, NRIP3, ACTR5, HGS, DEGS1, MPDZ, LMCD1, MAST2, NPHP4,
COL6A2, FMNL2, NUDT6, CDYL, PFDN5, ALPP, SPTLC1, UGT1A8, TACR3, CIAPIN1, RANBP3, SUN1, SNRPA1, WDR81, SLC4A8, AMBRA1, PCDHGB4, CHRM4, ARHGAP21, CLTCL1, NR1H2, CUL9, IGSF10, PDE1A, NAE1,
ATP8B2, CCDC57, ARRB2, ALPL, SLC25A19, ARID4A, KCNA6, FCSK, EPS8, RORB, PNLIP, FSCB, OSGEPL1, VSX2, XKR7, RIPK2, DNAH17, TMEM39A, IFIH1, TNFRSF19, ACLY, ADRA2B, PLEKHG2, ABHD3, ASB15,
MROH7, MYL1, SPAG1, NKTR, RNF10, CYP11B2, USF3, KIF17, DUSP16, CAMKK1, GOPC, EID3, TGFBR3, TUBB1, GTF2E1, HPS3, MORN1, ZNF560, NCBP1, OR5AR1, TKFC, EIF2S1, GPAA1, TBC1D10A, RNASEH2A,
SEC23B, APC2, POLQ, PAPLN, SH2B1, FBXL7, RETREG2, CA8, PIEZO2, NDST1, HOOK1, ZNF17, HMCN1, ZNF232, ADAMTS19, MAP4, ATP8A2, KAT7, VASH1, GPR17, PHF2, TSC1, TFAP2B, TMEM25, TRIM41,
COL5A3, GBX1, TROAP, DDX42, CNTNAP2, ADCK2, KLHL12, MAP7D1, MTMR11, EIF4ENIF1, USH2A, LPA, SLC41A3, NLE1, MPL, SP3, RHBG, OBSCN, SKIC3, SIX2, CDH3, ECM2, CRIM1, PTGFRN, INTS1,
ADGRB2, PLCH1, TOR2A, XPO1, DNAJC7, CCDC80, ARL4D, TDRD10, GPKOW, SMARCA2, PPRC1, CLMP, USP20, PTPN18, SLC26A5, TRMT61A, CTSO, CSNK2A1, KLHL32, ARHGEF18, HERC4, YEATS2, STXBP4, RAET1G, DCHS2,
OR5K1, DTNB, TMEM202, TOP2B, ACO1, ESPN, SLC29A2, ZNF512B, KCNC1, HECW1, DNAH6, PLAGL2, CSHL1, LCE3D, CFAP65, TRIM46, CCDC163, STEAP2, MAML3, EME1, DOT1L, FADS2, MARK1, PPM1F, CNOT3,
OR1E1, ARHGAP9, PDIA3, CRPPA, AKAP1, SH3GLB1, B3GAT1, PIAS4, TRIM16, NIPBL, TMC7, HAPLN1, ACAN, PROKR1, PXN, CEACAM18, SLC25A23, SLC44A3, ABHD6, PMFBP1, FLRT2, SEC22A, TBC1D25, TMEM94, KLK1,
CD164L2, KCNJ12, KLHL1, CNTROB, COPB1, ARFGAP3, DCBLD2, ANKRD34A, MUC19, ANXA3, ZBTB26, TM2D2, ATXN7L2, FBXO3, EMC8, SPAG17, WASH4P, DTWD2, VGLL2, HCAR1, SDR39U1, SALL4, FRMPD1, PHF13, VSIG10,
LUZP1, C1QTNF1, PPP1R12C, ASXL2, EIF4G1, CIT, HRH3, GEMIN8, ZNF66, DPF2, ADAMTSL2, ASCL4, USP10, PTPDC1, WNT5A, ACTRT3, FRMD1, PDE4DIP, ARHGEF38, COL7A1, NANOG, LILRA6, DHX40, LTF, DAZAP1,
ECD, IQCH, ZNF658, TBC1D30, MRPL35, ZNF483, ARHGAP6, CCHCR1, MAP1B, ARSA, PTPRA, RGS6, PACS2, XKR8, CAVIN2, CHRNA4, SETD2, HES1, DGKE, PCDH15, TMEM18, TYROBP, ASPSCR1, OR51S1, TMUB1,
PTBP3, GPR158, CHD7, ZNF646, FAM13A, MIS12, ABCA4, SMC2, RNF38, EMC1, ALG3, TAS2R1, IPO5, MSH6, MYO9A, NVL, SEC31A, CFAP43, FCHSD1, MTMR10, RNF220, CD109, RFLNB, BNIP3L, TMED7,
CPOX, AMD1, CTR9, CYP2D6, KTI12, DEDD2, SAAL1, BRD10, PHF23, NIPAL4, TNFRSF25, PLCE1, FBN1, SERHL, ABCA3, PIGG, DNAH9, BICRAL, PGAP6, TCERG1L, PSAPL1, MN1, HACL2, ENTPD6, LRIG3,
REXO1, PISD, GPI, SRRM2, MAN2B2, DMXL1, CRACR2A, AGXT2, CLCA1, TCF3, NHLRC2, LRRC2, FCRL5, TUBA3C, METTL25B, GRIN2B, IL16, MYH6, OTOG, ANKMY1, ZNF692, GDF5, SPATA13, NFX1, ADGB,
PSMD8, DVL2, WDR62, PITRM1, MAP2K7, OASL, GUCY2F, ACTR3, INHA, DISC1, FAN1, ASH1L, MAP3K6, NINL, FILIP1, GBP4, ZNF668, VIL1, VPS18, ARHGEF9, TMPRSS11B, GPR156, SREBF1, MAOB, INTS10,
PGM3, STAMBPL1, SPEM1, COL15A1, TOX, SLC4A4, MAP3K12, UNC93B6, URB2, PROM1, RANBP2, BTBD7, COL18A1-AS1, PCNX2, ENGASE, AHNAK, TMPRSS15, GATD1, KIRREL1, EIF3B, POLE, FLNB, UNC5B, LIMD1, CNGA1,
ADAMTS6, TCF23, CLMN, TOR1AIP1, OR52J3, PTGS1, EGFR, DYNLT1, MUC17, LRFN4, NTN4, TFAP2E, CCDC63, DAAM2, ALG1L1P, SHROOM1, LARS2, LRRC4B, PDE4C, DDX54, TET1, PCDHGA8, DNAH1, NIN, PNN,
CPNE1, IL36R, CTCF, ADCY1, ALDH6A1, SNX4, ANK3, PNLIPRP3, GLT8D1, TPTE2, AGO2, METTL21A, TRAM1L1, ABHD2, STK25, CD163L1, IPO13, TMCC3, ATG14, SH2D2A, ENOPH1, CEP290, STARD8, TRRAP, PLEKHH2,
ELAVL1, ETV7, B3GALT6, TDRD3, GIGYF2, GRINA, TTC29, MSN, MT1X, DCAKD, SEC24A, PLA2G2E, PNMA8A, CDC50A, RECK, METTL14, ENTREP3, GLDC, SEC63, GPR108, SLC6A11, MCM3, OCM, GABPB1, VWA3B,
ZZEF1, CA2, NIPA2, CNTFR, NDRG4, MSH2, GABRG3, HEATR1, ENPP7, EPHB3, FRMD4B, CASP2, PFKFB2, HTR2A, SON, TUBA3E, MYF5, NR1I2, MIEF2, EIF2AK3, BRD1, SGTA, PCYOX1, BIRC6, GPHA2,
BRMS1, WDR59, BNC1, SCN10A, TJP3, SNED1, BCL10, CDH23, SLC8A1, PPM1M, GEMIN5, OR2L13, PDCD11, MCM4, ADAMTS13, PCDHB7, PRRC2C, CNOT1, KRT38, HIVEP3, SCYL2, NUP210, KRTAP13-1, CDC37, ZRANB3

Gene set: KM12
Human colon carcinoma cell line. (BRENDA Tissue and Enzyme Source Ontology, BTO_0003172)
